# PMC7416122 F2

Organism: Homo sapiens
Source: Enrichr library PFOCR Pathways 2023
Set type: genes read from a pathway figure of a published paper
Resource: https://pfocr.wikipathways.org/

Genes (10):
CDS1, CIT, ENO1, ENO1B, ERG, GMPS, GPT2, MAEL, MAG, MAL

Study: PMC7416122
